Organism: Bos taurus
Source: Gene Ontology annotations
Aspect: biological process
Evidence codes: IBA biological aspect of ancestor; IEA electronic annotation; ISS sequence or structural similarity

Genes annotated directly (7):
- BMP4 (bone morphogenetic protein 4): involved in, IEA; ISS
- EGFR (epidermal growth factor receptor): involved in, IBA; IEA
- FGF7 (fibroblast growth factor 7): involved in, IBA
- MYC (MYC proto-oncogene, bHLH transcription factor): involved in, ISS; IEA
- OSR1 (odd-skipped related transcription factor 1): involved in, ISS; IEA
- OSR2 (odd-skipped related transciption factor 2): involved in, ISS
- YAP1 (Yes1 associated transcriptional regulator): involved in, IBA; IEA

Genes annotated directly: involved in, IEA (16):
BMP5, BMP6, EPGN, ERBB2, FGF10, GRN, HRAS, IGF1, KDR, NME1, NME2, NODAL, NR4A3, PAX2, PKHD1, SOX9

Further genes annotated to more specific terms (58):
- TNFAIP3 (TNF alpha induced protein 3)
- GDF2 (growth differentiation factor 2)
- TGFB1 (transforming growth factor beta 1)
- SIRT1 (sirtuin 1)
- EMC10 (ER membrane protein complex subunit 10)
- AGTR1 (angiotensin II receptor type 1)
- XBP1 (X-box binding protein 1)
- ADAM17 (ADAM metallopeptidase domain 17)
- PTN (pleiotrophin)
- MYDGF (myeloid derived growth factor)
- PRKD1 (protein kinase D1)
- PRKCA (protein kinase C alpha)
- GATA2 (GATA binding protein 2)
- FGFBP1 (fibroblast growth factor binding protein 1)
- CCL26 (C-C motif chemokine ligand 26)
- MMP12 (matrix metallopeptidase 12)
- NUS1 (NUS1 dehydrodolichyl diphosphate synthase subunit)
- HMGB2 (high mobility group box 2)
- PTPRN (protein tyrosine phosphatase receptor type N)
- CLDN1 (claudin 1)
- NOTCH2 (notch receptor 2)
- JCAD (junctional cadherin 5 associated)
- PIK3CD (phosphatidylinositol-4,5-bisphosphate 3-kinase catalytic subunit delta)
- TGFBR1 (transforming growth factor beta receptor 1)
- WNT5A (Wnt family member 5A)
- PRKD2 (protein kinase D2)
- SIRT6 (sirtuin 6)
- PLCG1 (phospholipase C gamma 1)
- ITGA4 (integrin subunit alpha 4)
- PDPK1 (3-phosphoinositide dependent protein kinase 1)
- HTR2B (5-hydroxytryptamine receptor 2B)
- HMOX1 (heme oxygenase 1)
- TGM1 (transglutaminase 1)
- PPP1R16B (protein phosphatase 1 regulatory subunit 16B)
- ZNF703 (zinc finger protein 703)
- ACVRL1 (activin A receptor like type 1)
- FGF2 (fibroblast growth factor 2)
- VEGFA (vascular endothelial growth factor A)
- APLN (apelin)
- ZNF580 (zinc finger protein 580)
- RTN4 (reticulon 4)
- CCR3 (C-C motif chemokine receptor 3)
- INS (insulin)
- AGGF1 (angiogenic factor with G-patch and FHA domains 1)
- RREB1 (ras responsive element binding protein 1)
- SAAL1 (serum amyloid A like 1)
- PLXNB3 (plexin B3)
- SP1 (Sp1 transcription factor)
- SCG2 (secretogranin II)
- FOXE3 (forkhead box E3)
- AKT1 (AKT serine/threonine kinase 1)
- FZD7 (frizzled class receptor 7)
- F3 (coagulation factor III, tissue factor)
- IL10 (interleukin 10)
- CCL11 (chemokine (C-C motif) ligand 11)
- ANG (angiogenin, ribonuclease, RNase A family, 5)
- ODAM (odontogenic, ameloblast associated)
- EXTL3 (exostosin like glycosyltransferase 3)

GO term: positive regulation of epithelial cell proliferation
Any process that activates or increases the rate or extent of epithelial cell proliferation.
Identifier: GO:0050679
Synonyms: up regulation of epithelial cell proliferation; up-regulation of epithelial cell proliferation; upregulation of epithelial cell proliferation
Parent terms: is a positive regulation of cell population proliferation; is a regulation of epithelial cell proliferation
Regulates: positively regulates epithelial cell proliferation
Child terms with annotated genes: positive regulation of endothelial cell proliferation (43); positive regulation of keratinocyte proliferation (6); positive regulation of mammary gland epithelial cell proliferation (5); positive regulation of urothelial cell proliferation (1); positive regulation of epithelial cell proliferation involved in wound healing (4); positive regulation of synoviocyte proliferation (1); positive regulation of type B pancreatic cell proliferation (1); positive regulation of hepatocyte proliferation (3); positive regulation of lens epithelial cell proliferation (1)
